Organism: Homo sapiens
Source: GenCC gene-disease validity submissions

Genes (1):
- NLRP2 (NLR family pyrin domain containing 2): limited (unknown, Labcorp Genetics (formerly Invitae)) PMID:19300480 PMID:22295082; strong (autosomal recessive, PanelApp Australia) PMID:19300480 PMID:29574422

Disease: oocyte/zygote/embryo maturation arrest 18
Identifier: MONDO:0957230
